Secretory diarrhea
Homo sapiens, Human Phenotype Ontology gene annotations

Watery voluminous diarrhea resulting from an imbalance between ion and water secretion and absorption.

Identifier: HP:0005208
Synonyms: Secretory diarrhoea
Parent terms: is a Diarrhea

Genes with this phenotype in their diseases (14):
- ACSL5 (acyl-CoA synthetase long chain family member 5): diarrhea 13 (OMIM:620357, 5/5)
- DEF6 (DEF6 guanine nucleotide exchange factor): immunodeficiency 87 and autoimmunity (OMIM:619573, 1/3)
- EGFR (epidermal growth factor receptor): inflammatory skin and bowel disease, neonatal, 2 (OMIM:616069, 1/1)
- EPCAM (epithelial cell adhesion molecule): Congenital tufting enteropathy (ORPHA:92050, frequent)
- FOXP3 (forkhead box P3): Immune dysregulation-polyendocrinopathy-enteropathy-X-linked syndrome (ORPHA:37042, frequent)
- ITPR3 (inositol 1,4,5-trisphosphate receptor type 3): immunodeficiency 133 (OMIM:621254, 1/1)
- NLRC4 (NLR family CARD domain containing 4): periodic fever-infantile enterocolitis-autoinflammatory syndrome (OMIM:616050, 2/3)
- PLVAP (plasmalemma vesicle associated protein): diarrhea 10, protein-losing enteropathy type (OMIM:618183, 1/1)
- SLC26A3 (solute carrier family 26 member 3): congenital secretory chloride diarrhea 1 (OMIM:214700, 6/6)
- SLC9A3 (solute carrier family 9 member A3): congenital secretory sodium diarrhea 8 (OMIM:616868, 7/7)
- SLCO2A1 (solute carrier organic anion transporter family member 2A1): hypertrophic osteoarthropathy, primary, autosomal recessive, 2 (OMIM:614441, 7/7); hypertrophic osteoarthropathy, primary, autosomal dominant (OMIM:167100, 1/2)
- SPINT2 (serine peptidase inhibitor, Kunitz type 2): congenital secretory sodium diarrhea 3 (OMIM:270420, 22/22)
- STX3 (syntaxin 3): diarrhea 12, with microvillus atrophy (OMIM:619445, 2/2)
- UNC45A (unc-45 myosin chaperone A): osteootohepatoenteric syndrome (OMIM:619377, 4/4)
